Organism: Mus musculus
Source: miEAA, GO Annotations indirect mature

microRNAs (4):
- mmu-miR-181a-5p
- mmu-miR-26a-5p
- mmu-miR-7578
- mmu-miR-9-5p

microRNA set: regulation of progesterone biosynthetic process (GO:2000182)
